CTD Gene-Disease Associations
Organism: Homo sapiens
Source: Harmonizome
Disease-gene interactions from manually curated literature

## MENTAL HEALTH WELLNESS 1
Genes: MHW1

## Heterotopia, Periventricular, associated with Chromosome 5p Anomalies
Genes: PVNH3

## Costeff optic atrophy syndrome
Genes: OPA3

## Renal Osteodystrophy
Genes: PTH, VDR

## Macular Edema
Genes: VEGFA

## Amelogenesis Imperfecta, Hypomaturation Type, Iia3
Genes: WDR72

## Facioscapulohumeral muscular dystrophy 1a
Genes: FSHMD1A

## Lymphedema, Hereditary, IB
Genes: LMPH1B

## Limb-girdle muscular dystrophy, type 2E
Genes: SGCB

## Miyoshi Muscular Dystrophy 2
Genes: MMD2

## Oculocutaneous albinism type 1B
Oculocutaneous albinism type 1B (OCA1B) is a type of OCA1 (see this term) characterized by skin and hair hypopigmentation, nystagmus, reduced iris and retinal pigment and misrouting of the optic nerves. (Orphanet Rare Disease Ontology, Orphanet_79434)
Genes: TYR

## Miyoshi Muscular Dystrophy 3
Genes: ANO5

## Polymicrogyria, Bilateral Occipital
Genes: BOP

## Osteogenesis imperfecta, type 2A
Genes: COL1A2, COL1A1

## Macular dystrophy, corneal type 1
Genes: CHST6

## Nemaline myopathy 3
Genes: ACTA1

## Corneal endothelial dystrophy type 2
Genes: SLC4A11

## Leukodystrophy, Hypomyelinating, 4
Genes: HSPD1

## Focal Segmental Glomerulosclerosis 2
Genes: TRPC6

## Psychophysiologic Disorders
Genes: ADRB3

## Nemaline Myopathy 2
Genes: NEB

## Jervell And Lange-Nielsen Syndrome 2
Genes: KCNE1

## Connective Tissue Diseases
Genes: SLC39A13

## Major Affective Disorder 5
Genes: MAFD5

## Adjustment Disorders
Genes: HDAC5

## Muscular dystrophy, limb-girdle, type 1A
Genes: MYOT

## Harlequin type ichthyosis
Genes: ABCA12

## Myotonic Dystrophy
Genes: CNBP, NKX2-5, DMPK

## Language Disorders
Genes: DRD2, ANKK1

## Inherited Peripheral Neuropathy
Genes: HINT1

